# MP_ABNORMAL_ENAMEL_MINERALIZATION

Organism: Mus musculus
Source: MSigDB 2026.2.Mm, Mammalian Phenotype Ontology

anomaly in the process by which calcium salts, mainly carbonated hydroxyapatite, are deposited into the dental enamel

Members (14):
- Adgrf2 (adhesion G protein-coupled receptor F2)
- Amelx (amelogenin, X-linked)
- Amtn (amelotin)
- Cnnm4 (cyclin M4)
- Enam (enamelin)
- Mast4 (microtubule associated serine/threonine kinase family member 4)
- Nectin1 (nectin cell adhesion molecule 1)
- Odaph (odontogenesis associated phosphoprotein)
- Relt (RELT tumor necrosis factor receptor)
- Rogdi (rogdi homolog)
- Slc24a4 (solute carrier family 24 (sodium/potassium/calcium exchanger), member 4)
- Slc4a4 (solute carrier family 4 (anion exchanger), member 4)
- Tnn (tenascin N)
- Wdr72 (WD repeat domain 72)

Exact source: MP:0030450
